Transcription factor: Ctcf (CCCTC-binding factor)
Species: Rattus norvegicus
Database: TransmiR v3, ChIP-seq

Level 1: binding at a predicted promoter (54):
rno-let-7a-2, rno-mir-100, rno-mir-101a, rno-mir-1199, rno-mir-1247, rno-mir-125b-1, rno-mir-126b, rno-mir-129-2, rno-mir-130a, rno-mir-132, rno-mir-139, rno-mir-145, rno-mir-146b, rno-mir-17-1, rno-mir-1843a, rno-mir-185, rno-mir-18a, rno-mir-190b, rno-mir-191a, rno-mir-192, rno-mir-194-2, rno-mir-195, rno-mir-19a, rno-mir-19b-1, rno-mir-20a,
rno-mir-212, rno-mir-218a-2, rno-mir-26b, rno-mir-3084a-2, rno-mir-3084a-4, rno-mir-3102, rno-mir-3541, rno-mir-3549, rno-mir-3556b-2, rno-mir-3566, rno-mir-3569, rno-mir-3573, rno-mir-3590, rno-mir-375, rno-mir-425, rno-mir-449a, rno-mir-449c, rno-mir-484, rno-mir-497, rno-mir-615, rno-mir-6316, rno-mir-6334, rno-mir-674, rno-mir-760, rno-mir-762,
rno-mir-874, rno-mir-92a-1, rno-mir-92b, rno-mir-9a-3

Level 2: binding at a promoter supported by high-throughput data (14):
- rno-mir-147
- rno-mir-151
- rno-mir-193a
- rno-mir-3120
- rno-mir-326
- rno-mir-336
- rno-mir-3542-2
- rno-mir-3550
- rno-mir-3558
- rno-mir-365
- rno-mir-455
- rno-mir-5132
- rno-mir-6321
- rno-mir-7578
